Organism: Mus musculus
Source: Gene Ontology annotations
Aspect: biological process
Evidence codes: IMP mutant phenotype

Genes annotated directly (1):
- Bap1 (Brca1 associated protein 1): involved in, IMP PMID:22878500

Further genes annotated to more specific terms (1):
Smim1

GO term: nucleate erythrocyte differentiation
The process in which a myeloid precursor cell acquires specializes features of an erythrocyte with a nucleus, as found in non-mammalian vertebrates such as birds.
Identifier: GO:0043363
Synonyms: nucleate RBC differentiation; nucleate red blood cell differentiation
Parent terms: is a erythrocyte differentiation
Child terms with annotated genes: nucleate erythrocyte development (1)
